Organism: Mus musculus
Source: Enrichr library COVID-19 Related Gene Sets 2021
Set type: gene sets from coronavirus studies: infection signatures, host interactors and screen hits
Resource: https://maayanlab.cloud/covid19/

Genes (391):
A2m, Abr, Acot7, Acp2, Acsbg1, Actn1, Actr3, Adam8, Aen, Ahsa1, Aif1, Anapc15, Ankrd1, Anln, Anpep, Aoah, Apobec1, Areg, Arhgdib, Arpc1b, Arpc4, Atp6v0a2, Aurka, B2m, B4galnt4,
Bak1, Basp1, Batf, Batf2, Bin2, Birc3, Birc5, Brca1, Bst1, Bst2, Bub1b, C1qa, C1qc, C3ar1, Capg, Card11, Ccdc25, Ccl1, Ccl2, Ccl20, Ccl3, Ccl4, Ccl5, Ccl7, Ccl8,
Ccr5, Ccr8, Cd247, Cd27, Cd274, Cd300a, Cd300lf, Cd3d, Cd3e, Cd3g, Cd40, Cd5, Cd52, Cd6, Cd68, Cd7, Cd72, Cd84, Cd8a, Cdca2, Cdca3, Cdca8, Cdk1, Cenpk, Cenpm,
Cfb, Cfl1, Ckap2, Cks2, Clcn7, Clec12a, Clec5a, Cmtm7, Cndp2, Coro1c, Cotl1, Cpne2, Creb5, Creg2, Crmp1, Crtam, Csf2rb, Cst7, Cstb, Ctla4, Ctsa, Ctsb, Ctsc, Ctsd, Ctss,
Ctsw, Ctsz, Cxcl10, Cxcl11, Cxcl16, Cxcl9, Cyb5r4, Cybb, Dnase1l3, Dpp9, Dtx3l, E2f4, E2f8, Efhd2, Eif2ak2, Eno1, Epsti1, Exo1, Eya2, Fabp5, Fcer1g, Fcgr2b, Fdps, Fermt3, Fes,
Fgd3, Fgr, Foxp3, Fut7, Fxyd5, Galns, Galnt6, Gas2l3, Gatm, Gbgt1, Gbp2, Gbp3, Gbp4, Gbp5, Gbp6, Gbp7, Rgs16, Gen1, Gfer, Gimap4, Gla, Glipr1, Glipr2, Glrx, Gna15,
Gns, Gpnmb, Gpr171, Gpr176, Gpr35, Gpr65, Gpr68, Grn, Gtse1, Gzmb, Haus8, Havcr2, Hcls1, Hexa, Hexb, Hivep3, Hk3, Hmox1, Hsd17b7, Htr7, Icam1, Icos, Ido1, Ifi211, Ifi30,
Ifit2, Ifit3, Ifng, Il12rb2, Il18bp, Il1rn, Il21, Il2ra, Il2rb, Il2rg, Il7r, Inpp5d, Irf5, Irf7, Irf8, Irf9, Isg15, Isg20, Itgae, Itgb2, Itk, Jakmip1, Kif18b, Kif2c, Klrc1,
Krt18, Krt8, Lacc1, Lair1, Lax1, Lck, Lcp2, Lgals3, Lgals9, Lhfpl2, Lilrb4a, Litaf, Lmnb1, Lpxn, Lrrc25, Lst1, Ly6e, Ly86, Ly9, Malt1, Map2, Mapk13, Marcksl1, Matk, Mcm6,
Mefv, Melk, Mif, Milr1, Misp, Mki67, Mmp2, Mmp25, Mob3a, Mpeg1, Mrps18b, Ms4a7, Msr1, Mthfd2, Muc1, Muc4, Nmi, Myo1f, Nacc1, Nasp, Ncapg, Ncaph2, Ncf1, Ncf4, Necap2,
Nkg7, Nol12, Nos2, Nuf2, Oas3, P2ry13, P2ry6, Pacsin1, Padi2, Parp11, Parp14, Parvg, Pdcd1, Pdia3, Pglyrp2, Pif1, Pik3ap1, Pirb, Pla2g7, Plau, Plb1, Plbd1, Plcg2, Plcxd1, Pld4,
Ppa1, Ppfia4, Prex1, Prf1, Prim1, Prkcd, Procr, Prr11, Prr13, Psat1, Psmb8, Psme1, Psme2, Pstpip1, Ptafr, Ptpn22, Ptpn6, Rab11fip4, Rab8a, Rac2, Rbl1, Rcc1, Rfc3, Rftn1, Rhno1,
Rhof, Rhog, Rinl, Rnf149, Rnf181, Rrm2, Rsad2, Rtp4, Runx3, S100a11, Sack1d, Sack1f, Samhd1, Scart1, Scimp, Sdc3, Sdf2l1, Sema4a, Serpinh1, Sh2d1a, Sh2d2a, Sh3bgrl3, Sh3bp2, Sh3kbp1, Sh3pxd2b,
Shcbp1, Ska1, Slamf7, Slamf8, Slc11a1, Slc29a3, Slc37a2, Slc7a8, Snx10, Socs1, Sp110, Spc25, Spsb4, Stat1, Syt12, Tacstd2, Taldo1, Tarm1, Tbx21, Tbxas1, Tgfbi, Tgif1, Thy1, Tifa, Tigit,
Tlr9, Tmem106a, Tnc, Tnf, Tnfrsf12a, Tnfrsf18, Tnfrsf1b, Tnfrsf4, Tnfrsf9, Tnfsf9, Tnip1, Tnip3, Lcp1, Tpd52, Tpx2, Trem2, Trim21, Troap, Ttk, Tuba1c, Tubg1, Tvp23a, Ubash3a, Ubash3b, Ubd,
Ube2c, Ube2l6, Ube2s, Unc5cl, Upp1, Vav1, Was, Wdhd1, Xaf1, Rad51, Ywhah, Zap70, Zbp1, Zc3hav1, Zmynd15, Znfx1

Set: Top 500 up genes from control vs. Ad5-hACE2 for SARS-CoV-2 infection in mouse lung from GSE158069
Study: GSE158069
